microRNA set: GO0034260 negative regulation of gtpase activity
Species: Rattus norvegicus
Database: miEAA, miRWalk GO mature

microRNAs (5):
rno-miR-195-5p rno-miR-322-5p rno-miR-16-5p rno-miR-214-3p rno-miR-15b-5p
